Organism: Schizosaccharomyces pombe
Source: Gene Ontology annotations
Aspect: biological process
Evidence codes: IMP mutant phenotype

Genes annotated directly (2):
- gad8 (serine/threonine protein kinase (AGC family) Gad8): involved in, IMP PMID:25590601
- tor1 (TORC2 serine/threonine protein kinase Tor1): involved in, IMP PMID:25590601

GO term: regulation of carbohydrate utilization
Any process that modulates the frequency, rate or extent of carbohydrate utilization.
Identifier: GO:0043610
Parent terms: is a regulation of response to nutrient levels
Regulates: regulates carbohydrate utilization
